GOMF_HYDROLASE_ACTIVITY_ACTING_ON_CARBON_NITROGEN_BUT_NOT_PEPTIDE_BONDS
Mus musculus, MSigDB 2026.2.Mm, GO molecular function

hydrolase activity, acting on carbon-nitrogen (but not peptide) bonds

Exact source: GO:0016810

Members (125):
Klk1b5 Lacc1 Sirt2 Gnpda1 Ctps1 Asns Afmid Dpysl4 Aadac Nit2 Pglyrp4 Hdac10 Gda Naalad2 Pycr3 Hdac7 Pglyrp1 Adarb1 Btd Dpysl3 Gch1 Pigl Arg2 Adat2 Mthfd1
Mblac2 Hdac2 Cad Gls Mthfd2l Ampd1 Ampd3 Acer3 Zbp1 Asah2 Hdac1 Pglyrp3 Pdf Rida Ampd2 Park7 Apobec2 Vnn3 Apobec3 Agmat Adat1 Fhit Aspg Aga Amdhd1
Tgm2 Padi2 Klk1b11 Naaa Dclre1b Hint2 Hint3 Hdac4 Hdac9 Faah Dctd Oplah Ndst1 Asah1 Dpysl5 Dpysl2 Arg1 Amdhd2 Gnpda2 Ntan1 Allc Acy3 Acy1 Aicda Dpep1
Acer2 Padi4 Klk1 Pm20d1 Upb1 Sirt6 Hdac3 Ngly1 Acer1 Hdac6 Ndst2 Urah Adad1 Sirt1 Hdac11 Cda Mthfd2 Asrgl1 Pglyrp2 Hint1 Ddah1 Vnn1 Adarb2 Padi1 Gls2
Cat Adar Pter Dpys Dclre1a Ntaq1 Cdadc1 Qrsl1 Aspa Padi3 Nit1 Sirt5 Adal Crmp1 Atic Adad2 Ndst3 Nadsyn1 Ndst4 Sirt4 Hdac5 Acr Hdac8 Ada Apobec1
